GO term: endocytic recycling
Species: Candida albicans SC5314
Database: Gene Ontology annotations
Description: The directed movement of membrane-bounded vesicles from endosomes back to the plasma membrane, a trafficking pathway that promotes the recycling of internalized transmembrane proteins.
Identifier: GO:0032456
Synonyms: retrograde transport, endosome to plasma membrane
Parent terms: is a endosomal transport; is a vesicle-mediated transport to the plasma membrane
Child terms with annotated genes: endosome to plasma membrane protein transport (7)
Aspect: biological process
Evidence codes: IBA biological aspect of ancestor

Genes annotated directly: involved in, IBA (5):
- CAALFM_C108340CA (uncharacterized protein)
- DNF3
- DRS2
- SNX4 (Snx4p)
- VPS52 (Vps52p)

Further genes annotated to more specific terms (7):
APL2, APL4, APM1, CAALFM_CR05310WA, ENT3, GGA2, VPS35
